Organism: Homo sapiens
Source: Rat Genome Database disease ontology annotations
Evidence codes: IAGP association of genotype and phenotype

Genes annotated directly (1):
- MED12L (mediator complex subunit 12L): IAGP from ClinVar; IAGP from OMIM; IAGP from ClinVar PMID:25741868

Disease: Nizon-Isidor Syndrome
Identifier: DOID:9000668
Synonyms: MED12L-RELATED CONDITION; NIZIDS
Parent terms: is a syndrome; is a Developmental Disabilities
